tRNA binding
Aspergillus nidulans FGSC A4, Gene Ontology annotations

Binding to a transfer RNA.

Identifier: GO:0000049
Parent terms: is a RNA binding
Child terms with annotated genes: methionyl-initiator methionine tRNA binding (1)
Aspect: molecular function
Evidence codes: IBA biological aspect of ancestor; IEA electronic annotation

Genes annotated directly (5):
- ANIA_00450 (putative PP-loop ATPase superfamily protein): enables, IBA; IEA
- ANIA_04470 (translation initiation factor eIF2 subunit gamma): contributes to, IBA | enables, IEA
- ANIA_06604 (Elongator subunit IKI1): contributes to, IBA
- ANIA_10551 (Elongator subunit IKI3): enables, IBA; IEA
- los1: enables, IBA; IEA

Genes annotated directly: enables, IEA (13):
ANIA_10474 trm8 ANIA_07361 ANIA_10450 ANIA_03824 ANIA_06651 ANIA_06253 ANIA_03657 ANIA_10393 ANIA_00705 ncs2 ANIA_00247 ANIA_09406

Genes annotated directly: enables, IBA (8):
ANIA_00428, ANIA_01913, ANIA_05119, ANIA_08867, ANIA_10353, ANIA_10769, ANIA_10771, trm10

Further genes annotated to more specific terms (1):
ANIA_03156
